# Cadmium dichloride

Organism: Homo sapiens
Source: DSigDB
Evidence: text mining of abstracts

Genes named with it (22):
- ABCA1 (ATP binding cassette subfamily A member 1): PMID 20525538, 21787858, 20152897, 21215118, 24163630, 22356713
- ATP8A2 (ATPase phospholipid transporting 8A2): PMID 23492771, 24588385, 21153630, 24074147, 20398741, 21635945
- AURKB (aurora kinase B): PMID 21881231, 21809093, 21697648, 21219922, 21268091, 23485651
- BCL2 (BCL2 apoptosis regulator): PMID 21787858, 23575899, 25031709, 24839000, 24492640, 24492640
- CASP3 (caspase 3): PMID 24194755, 21787858, 23182339, 25031709, 21212669, 22827573
- CD2 (CD2 molecule): PMID 21866830, 21745561, 20619455, 22893974, 24901737, 20971164
- GPX1 (glutathione peroxidase 1): PMID 22367677, 23906702, 24736979, 21125209, 21691727, 23395783
- HMOX1 (heme oxygenase 1): PMID 21671166, 21671166, 20054154, 23625729, 24291162
- HSPA4 (heat shock protein family A (Hsp70) member 4): PMID 22359436, 21983225, 22827573, 21787611, 23919948, 20054154
- ISYNA1 (inositol-3-phosphate synthase 1): PMID 21328958, 24839000, 21819444, 23625729, 21480981, 21620867
- LDHA (lactate dehydrogenase A): PMID 22471227, 21153630, 20876161, 19997867, 22677785, 21268091
- MAPK3 (mitogen-activated protein kinase 3): PMID 21861362, 21697648, 23376140, 22521884, 22521884
- MPO (myeloperoxidase): PMID 23791862, 23684274, 23812737, 24758558, 23718000, 21337715
- MTNR1B (melatonin receptor 1B): PMID 24184865, 24639783, 23376140, 19879314, 22677785
- POLD4 (DNA polymerase delta 4, accessory subunit): PMID 20152897, 21215118, 23673518, 24909373, 22356713, 21809093
- REXO1L1P (REXO1 like 1, pseudogene): PMID 20031255, 21125209, 22173723, 21691727, 24758558, 20144872
- RNASEH2A (ribonuclease H2 subunit A): PMID 24015267, 20071421, 21809093, 21924884, 21252392, 21219922
- ROS1 (ROS proto-oncogene 1, receptor tyrosine kinase): PMID 24099783, 21924884, 23376140, 24316436, 24291162
- SLC7A1 (solute carrier family 7 member 1): PMID 21634194, 21213067, 21807119, 23684274, 24736979, 20150354
- SOD1 (superoxide dismutase 1): PMID 21634194, 22471227, 21881231, 22828241, 22257170, 21370746
- TP53 (tumor protein p53): PMID 20213698, 22550391, 24839000, 21181359, 24492640, 21108033
- TPM3 (tropomyosin 3): PMID 24639783, 23724302, 20054154, 20054154, 22127542
